# GTF3C2 (general transcription factor IIIC subunit 2) (part 2 of 7)

Organism: Homo sapiens
Source: GTRD 20.06
Method: at least one ChIP-seq meta-cluster of the factor in the promoter, -1000 to +100 bp from the transcription start site

Bound genes, continued:
SLC6A4, SLC35D3, ENSG00000216412, LOC643381, ZNF672, KARS1P2, CACNB3, TSNAX, ENSG00000259347, RPLP2, JUND, SP8, RN7SKP293, ENSG00000255606, PRICKLE2, TMEM98, FFAR2, SNAI3, ENSG00000225603, SMAD7, GRAMD1A, ADNP-AS1, AC090630.1, ZNF764, AC004551.1,
ENSG00000269028, SEC61A1, HEYL, POFUT1, ROGDI, STX17, TMEM271, ZNF7, STAU1, PARLP2, C8orf82, UVRAG, MIR137HG, AC005323.2, AC147067.2, ENSG00000270427, FZR1, ZNF585B, ZDHHC17, SNORA9, SNORA32, AADAT, AP001893.3, ENSG00000215452, AL049780.2,
VPS52, TCIRG1, BANF2, ENSG00000231188, ATP6AP1, TSN, TRPC4, ZNF827, ENSG00000230849, SNAP91, ENSG00000242162, THBS3-AS1, KLF4, ENSG00000220666, SLC35B3, AL353796.1, ZBTB10, UBQLN1-AS1, RASD1, OMA1, SSBP4, LOC124904972, OR6K4P, RPS28, NFYB,
ENSG00000250666, ENSG00000267751, RSPH1, CBFA2T3, PRICKLE2-DT, AL031710.2, AL139142.1, ENSG00000235108, MON1B, ENSG00000240416, RBM6, ENSG00000230138, ENSG00000272277, GEM, MIR34C, CEPT1, ASTN1, ENTPD5, ENSG00000217824, STAT3, SLC35E4, INSYN1, IMP4, FURIN, ENSG00000236121,
NDUFB4, NDUFA12P1, AC099344.2, C1QTNF1, SLC5A3, ENSG00000229970, ELOVL1, AC005562.1, SLC35A5, STK35, GNAZ, PIBF1, SPATC1L, KDM6B, ENSG00000226779, ZNRF1, AF064860.2, CLDN12, CDH16, AC023830.3, MIR148B, ENSG00000271129, AP003419.2, UNC119, ETV2,
IL6, ACTR2, AK6, LINC01809, ENSG00000233352, PPP4C, TOR1B, LLPH, GIN1, AC012358.3, LINC03050, GABBR1, SREK1, RPL36AP26, IGFLR1, SNHG32, SPAG9, TGFBR3L, AC021491.3, PRMT7, REX1BD, RNU6-412P, GPR137C, LINC02330, UAP1L1,
NDC80, ENSG00000249494, ENSG00000256514, CHMP1B2P, SLC43A2, ENSG00000262518, ARIH2, ENSG00000253228, LHFPL6, SAC3D1, AGAP3, RN7SL685P, MRPL57P8, MIR27A, AC005785.1, AC092718.5, GSTK1, RNU6-560P, AC092674.1, MUC12, LSM3, ENSG00000159712, ENSG00000268116, NEBL, FNTB,
ZNF165, NLN, AHNAK, MAPK9-DT, SMASR, CCZ1B, CDK16, TPM4, PRDM2, YAE1-DT, DAB1, CT45A1, ENSG00000279277, BTG4, CCDC90B, SNORD29, DAZAP2, CPEB1, NOL6, OXSM, CLP1, PSKH2, ATP2B1, GATAD2A, IPO13,
DMXL1, LSM2P1, RALGAPA1P1, AC009511.2, PELI3, HTATSF1, ENSG00000272192, ENSG00000267426, RN7SL150P, IKZF2, HAGLR, ORMDL1, MIR4636, AC016737.2, ENSG00000235095, UNC13A, GAS2L1, MYHAS, RPL17-C18orf32, OGFR, BRCA2, XIAPP3, TIMP3, ATP8B4, GAS5,
LOC100130881, SH3RF2, CHMP3, CD248, RNA5SP269, LOC124900542, AC005786.2, ENSG00000224366, ENSG00000230618, CHEK2, ZNF843, ENSG00000230457, ENSG00000212978, GPR137B, ENSG00000230993, ADGRG1, MTTP, ZYG11B, DDX50, CCT4, SAMM50, FOXRED1, ERI3, CYP1A1, ENSG00000237705,
GLIPR2, THADA, MX2, UBE2J2, PLS1, RNA5SP53, ATP11B, CNGA1, DPY19L2, KIFAP3, WAC, BMP8A, OPTC, ZNF23, H2BP6, AC080075.1, IGHV2-5, SIAH1, DHTKD1, LOC100533852, ACTL8, RRBP1, ENSG00000236456, TLE2, MAP3K2-DT,
PNPLA6, FBXO30, RN7SKP104, ENSG00000236200, ASB8, AL512625.2, RNU6-471P, AC025810.1, DNAI3, ENSG00000243518, ZNF597, XPNPEP1, ENSG00000235674, AL445193.2, AC018731.1, FIMP1, MICOS10-DT, TTC29, TBX20, C8orf34, NDUFV2, LOC124900421, CSMD2, LINC03007, ENSG00000269403,
A4GNT, ENSG00000279296, UXT, ENSG00000214132, PIR, DRAP1, LBHD2, ENSG00000228076, MTRR, ENSG00000186448, WWP2, PHB1, MSMO1, MYDGF, NUP133, AC023051.1, PRSS3P1, NIFK, YIPF1, RNY4P3, ENSG00000256632, ENSG00000232756, KGD4, SCRG1, RMDN2,
RSPO1, ARID4B, RNU6-92P, ENSG00000267799, KCTD19, ENSG00000233047, ENSG00000226549, MPDU1-AS1, PID1, NME7, ENSG00000279004, AC013644.1, SLC43A1, FOXJ2, CHD3, PTPRT, TIPE1, CYP4F36P, ENSG00000250962, PIGQ, CWC27, ENSG00000272734, NID2, TPR, ZKSCAN8,
LAMTOR4, ENSG00000270469, LUZP1, AC125421.2, TAB1, RGS14, ENSG00000259424, SERAC1, ZNF33B, ENSG00000244036, WASL-DT, AC016738.1, TSPAN18-AS1, MSRB1, ENSG00000253799, ELF4, INTS9, DPF1, ANKFN1, KRABD3, RPL9P25, SLC6A17-AS1, NANS, N4BP2, STIMATE,
AL360181.2, PCDHA12, SLC6A12, RFX3, PRR23B, TRIM52, ULBP1, AL627171.1, DNAAF8, CCSAP, KRT18P60, ARHGEF28, AC092279.1, PTGDS, PTPN9, VOPP1, DCDC2, DEXI, AC009560.1, MIR4261, LOC124903101, AL442128.2, ARFGAP2, TSPAN3, MAL2,
TCEANC2, MARS1, FAM81A, TRABD, LOC124900239, SYT10, ENSG00000236658, AF131215.4, FXNP2, CNOT2, SYP, MIR3945HG, TIMM50, C1orf54, IL36RN, CCDC17, MLH3, XRCC2, JCAD, ENSG00000260443, FBXO3, LINC01427, ENSG00000279173, ENSG00000272677, MTERF1,
RPS3AP8, CPNE5, CD302, ZNF318, ZKSCAN7, TIMM17A, PSME4, C19orf38, MT-ATP8, ARHGEF11, ENSG00000260877, LRRC3-DT, DIPK2A, ENSG00000214264, TMPRSS12, RPL18AP8, SEMA6C, COQ5, GGA3, ENSG00000231566, VAMP2, MYO3B-AS1, MCPH1-DT, LINC02872, ENSG00000201931,
LOC124900560, RPS3AP32, TBCCD1, ELFN2, CHORDC1, HRC, CCL11, ZNF786, RNA5SP252, PPP2R5B, PSMC3, CFDP1, CBARP, ESPN, DDX60L, ASAH2B, MRPL27, TUBE1, STC2, EIF4A3, ZFP36L1, GTPBP8, PIGW, KCTD11, ENSG00000203387,
ZNF558, CNIH3-AS2, ENSG00000280717, KRT32, RPL21P78, PFKM, CTAGE13P, SLC25A5P1, IQCH, NXPH4, RNU6-311P, GJB2, PHTF1, TGS1, ENSG00000232663, HSPD1P7, H2AC7, TATDN2, ENSG00000164053, SENP2, OTOP1P1, LINC02898, AC079305.1, TFB2M, ENSG00000233674,
APOO, TPST2P1, KCNJ5, FADS3, AC064836.3, LPAR2, NOP2, MYL4, DNAJB12, HMGN1, RNU7-53P, ACSS3, NEDD8, ZNRF2, HLCS, RASGEF1A, AL159169.3, CPNE2, ZNF79, ENSG00000258704, KANK3, SMARCA2, RNA5SP475, COBL, YJU2B,
ENSG00000171714, BBS4, DEPDC4, NT5C3AP1, AC116025.2, PSMD2, AC001226.1, CCDC83, AIP, ITSN1, EIF3I, RHBDF1, RBM20, ENSG00000227014, PTGES3, FAM124A, FADS1, SPHK1, SGF29, CCNT1, PALS1, ACOT12, NSD2, PPP1R14D, UBAC2,
BTN3A1, POLR3F, TRAPPC12, NINJ2, AC243654.3, AC023813.4, SCAND3, PDE4A, SYDE2, GNAS-AS1, CA3, GOLGA3, ALOX12P2, DTX2, MOSMO, TMCO6, RAB6D, ENSG00000227370, API5, MDH2, PITPNA, CDC50A, OR6C76, NNMT, FNDC4,
RPS27A, ENSG00000220884, ACP3, RHOBTB3, ZMYND11, SNX19, MRPL46, AC005342.2, NUP58, MRAS, ACSL3, MBD3L1, DTD1, BRIP1, ENSG00000248568, TOM1L1, VPS26B, PHRF1, NDRG1, ENSG00000242314, MIR744, CLN5, BRMS1L, RN7SKP270, AL139246.5,
RGS22, WARS2P1, CDH1, CAPN10, AC068831.6, LRR1, MRPL50, NDUFAF6, GLUD1, CBX5, CMTM7, RNU7-103P, RNU1-23P, LINC03146, UGT1A11P, ENSG00000260778, CCDC88B, RASIP1, LOC105371574, AMER2, PICART1, KTN1-AS1, TENT2, PTPDC1, GALNT2,
TRIP12, PRMT2, CRYAB, CCDC38, LINC02902, CELF5, MASP1, RNU6-642P, LINC03126, CAMK1, ENSG00000270332, SECISBP2, ENSG00000270412, MAP7-AS1, ENSG00000279638, TRIM2, HMGB3, HNRNPAB, AC138466.1, MED30, LEF1-AS1, LOC124900211, MARCHF4, PHACTR1, DNAJB9,
CD180, PCAT19, DNAAF19, IPCEF1, SLC25A37, YBEY, TCTA, SHLD1, PDCL, AC073476.4, HEXB, ABCA8, BCLAF3, CLEC3A, ENSG00000231699, OR11L1, RBMS3, ARK2C, ENSG00000259217, ENSG00000228903, NDUFB10, UQCRC1, ENSG00000214265, ENSG00000180221, INAVA,
KRTAP19-3, CREBL2, CINP, TOP2B, DNAJC21, SUGT1P4-STRA6LP, ENSG00000254673, L3MBTL4, LINC02125, RPL31P41, ILF3, UNC93B1, LOC124904522, WSB1, LINC02098, MIR4755, CDK1, H2AC16, ENSG00000263063, BCL10, AC092807.1, DUX4L45, ITGB4, CYB5R4, ASS1,
ITPR2, ANKRD11, RNA5SP207, PPT2, COPE, DDR1, KRT10, ENSG00000215179, AL157413.1, ENSG00000281548, SVBP, ZNF286B, AC010997.3, SPAG1, CHEK1, ENSG00000254871, AL356414.1, TRAPPC6B, DOLK, LINC01414, INTS6-AS1, THRA, OPRL1, IFNA1, SARM1,
SYS1-DBNDD2, ATP5PB, ATP5MC2, FAM117B, ENSG00000280354, RPL36P7, CDC73, DUX4L18, PRDX3, RN7SKP34, ENSG00000251279, ENSG00000260537, ABCB9, POMK, PIWIL2, TMEM175, RNA5SP506, SMIM12, ENSG00000226553, DIAPH3, TSTD1, PVR, ZNF254, MKNK1, EEA1,
SDR39U1, RNA5SP55, GIMAP1-GIMAP5, ZBTB21, ST3GAL4, C22orf46P, ENSG00000258957, ENSG00000262074, ENSG00000275675, SUV39H2, DCBLD1, SEPTIN4, IDH2, RGL2, AC013565.3, LUCAT1, DAPK1, ENSG00000279161, TASP1, RAP1GAP2-AS1, AC104564.4, ZBTB37, SLC35A1, Z99572.1, DLC1,
ELL2, RAB6B, LRRC4, CNOT4, TMEM129, ENSG00000254974, SURF6, RNU6-710P, ENSG00000219797, SCO1, MIR7974, AC010761.6, PTPRA, CLSTN2, ENSG00000279183, AC092422.1, IQANK1, SLC35F2, CPT1A, RPL41P2, CA13, DNMBP, ENSG00000232882, APBB3, USF1,
RN7SL474P, HES6, MED15, VTI1B, PRKD2, ENSG00000233902, GRM5, ADAM11, RPL23AP5, AP000282.1, OASL2P, ENSG00000280417, ORMDL2, SOCS5P1, RPL21P20, ENSG00000260861, TEX264, HSPA4, SNORD12B, FBXO47, MIR134, DCD, GXYLT1, GNGT1, GPHRA,
CTSW, RN7SL160P, CROCCP3, SRI-AS1, ENSG00000196826, MSH3, EEF1G, SLC48A1, AP003064.2, ABCC5-AS1, SBNO1, C1orf216, PKIA, ENSG00000276784, CEP290, EGFLAM-AS4, NFIA, CERKL, ENSG00000234008, RABL6, TM9SF4, ENSG00000261886, ACSBG1, PSD4, AC022613.2,
RNU6-875P, PIP5K1A, CCDC91, LRRFIP2, ZDHHC3, WDR64, ZAP70, COLGALT1, ZNF554, PARLP1, ENSG00000243686, GLMN, STEAP2, ENSG00000280387, P2RY2, ENSG00000204429, KIAA2013P1, DGAT1, ENSG00000277357, RACGAP1, LYAR, SNORD49A, TENT4B, ENSG00000236355, THOC5,
ENSG00000226046, TTC23L-AS1, SORD, FASTKD1, ENSG00000257327, C17orf75, RN7SL371P, ZSWIM2, ZIK1, FMO3, POU3F1, GBA2, PPP1R21, ENSG00000242660, NT5M, ENSG00000281469, RN7SL447P, PPEF1, CEP170, ATXN7L3B, STXBP4, NUP50, PICALM, NDOR1, INTS7,
ENSG00000251569, AL365181.4, KCNH7, PYGB, AC005486.1, ENSG00000279120, SLC38A8, LOC124901582, MIR1273H, AL360219.1, ENSG00000250914, FAM228B, RNVU1-1, ENSG00000238041, S100B, GRB10, MOXD2P, EPM2A, RN7SKP55, GXYLT2, AC092112.1, HYDIN, RNU6-606P, GPA33, NEK5,
LMNA, RPL36AP32, CFAP69, WDR81, ENSG00000241493, LOC105372753, DUSP26, RPS19, ADAMTS15, ENSG00000252211, ENSG00000150526, ARL8BP1, PDCD6, ENSG00000269514, AC027018.1, LPP-AS2, RPL17, FXYD6-AS1, PYGO2, CAPN14, USP2-AS1, ENSG00000203441, CDX1, ENSG00000271970, AL513320.1,
ENSG00000230039, AC008555.3, MARCHF6-DT, MARF1, IGDCC3, PDXK, PDLIM5, GARNL3, SLC10A3, CD44-DT, GIT2, OAT, ENSG00000256720, TRBV9, ENSG00000234629, LINC01231, FGF14-IT1, GRASLND, RNA5SP221, SLC29A2, ENSG00000229815, ARHGAP29-AS1, RAET1E, ENSG00000167807, HAO1,
POM121L2, LACC1, EHBP1, AC012363.1, FBXO17, UNC45A, CALCB, HORMAD2, LINC01152, MIR3188, SYNRG, IFNLR1, PATL2, TPTE2P7, ZFAND2B, TUFMP1, ENSG00000253520, FGF8, AUTS2, NCF4, ENSG00000262402, NUDT18, ENSG00000213032, ENSG00000224110, LINC02846,
AC034102.6, PTPN4, CCNYL6, ENSG00000249898, SDHAP3, ZFAND1, THUMPD3, ZNF296, AL162430.2, AMPH, KDSR-DT, CDNF, HPS4, ELOBP2, SPA17, MYL12-AS1, ENSG00000267519, PCDHGA8, MED9, FGF9, ITGA3, SNX6, LINC01348, ENSG00000255122, FXYD5,
PMS2P3, SLC35F5, MCL1, MORF4L1, AC121338.2, OSGEP, YKT6, MIR23A, SH2D3A, MRPL3, VPS36, PBX4, LARS2, AL121759.1, BCAM, LINC03021, TRAF1, MAP4K3-DT, ISG15, RNF216P1, TNFRSF10C, RNU2-46P, AC010997.2, H2BC6, IGLCOR22-2,
USF2, EFHC1, AP003068.3, SERPINI1, IPPK, RPL21P10, AL109954.1, ELK4, SNX32, CDKN3, MIR4634, CRY1, RRAGB, KIF16B, ENSG00000261702, COPG2, RFC1, ENSG00000261147, ZDHHC18, FOXK2, CHURC1, INSC, TTYH2, SEPTIN3, BPIFB4,
ZNF561-AS1, DCAF13, NSL1, MYPN, FDX2, CD44, NCOR1P3, TTC21A, AC116351.2, ENSG00000238141, PDXDC1, GYS1, IL13, ENSG00000279767, ENSG00000214041, FUZ, USP37, MOV10, PCNX2, ENSG00000230021, AP001267.2, ENSG00000225264, ENSG00000226564, PHF11, ANKRD40,
AC010271.2, SLCO1C1, RNA5SP392, ZBTB40, OGG1, AL449266.1, CHROMR, DDX43, MIR5681B, RPL36, ENSG00000196205, ENSG00000271099, ENSG00000250329, ENSG00000250656, FLJ30679, VTRNA1-2, ENSG00000280410, GSS, THAP2, ZNF593, H2AC10P, C1QTNF4, TFAP4, NTPCR, F2,
PDZD7, TEF, KLHL42, CEP83-DT, RABEPK, ENSG00000263809, LRRC8C, LINC01694, CCDC66, ENSG00000259585, FKBP8, NDUFV2-AS1, ENSG00000152926, AP001469.2, ACBD7, GFOD1, ENSG00000169093, AP003086.1, SPSB3, ZC3HAV1, THEMIS2, AL589843.1, HOXA7, LTBP1, ENSG00000228043,
ENSG00000213148, ENSG00000267740, AGPAT1, WASHC2C, EEF1E1, LOC105374042, LSR, BMI1, JPH1, RYR3-DT, MT-TS1, CLCNKA, NTM, AC004943.3, ENSG00000264538, ENSG00000278819, FKBP9, ENSG00000224604, TEX9, CYB5R1, RNPEP, ENSG00000236894, SLC25A22, UBE3A, AC092944.1,
CLDN5, CIAO2B, IL40, ENSG00000183308, ENSG00000247699, TAF12, MYOZ3, PALM2, ENSG00000236257, STC1, LINC01716, ACOT11, DIXDC1, ZNF18, FASTKD5, RPL19P13, MADD, CDON, RTF2, ORM1, PDE8B, IL20RB, CHRNA5, DHX34, ZSCAN1,
GOLGA7B-DT, ENSG00000253603, ZNF587B, ZNF615, LOC100420534, PRIM1, MIR559, CMTM3, BAHCC1, IL15, SLC4A8, SVOPL, OR8B4, MIR8074, TFDP2, ENSG00000251186, SFMBT2, TRAF3IP2-AS1, TMEM200B, RN7SKP75, ENSG00000276431, C11orf91, IL23R, CRAMP1, CLPB,
CRP, MNDA, ZNF771, SLC6A16, ENSG00000226986, SAV1, ARHGEF7, CYP4F22, LEF1, UTS2R, AC126175.2, TMBIM1, TAGLN2P2, ENSG00000283189, DMAC2, CORO1A, AC138058.1, FNIP1, SPACA6, CALCOCO2, AC068724.1, ENSG00000235072, ZNF225-AS1, ENSG00000253810, GTF2H4,
SNHG7, PACRG, SEPTIN7P8, ENSG00000278888, CNEP1R1, CBFB, AL139424.1, RAP1GAP, HLX, ERICH3, ENSG00000240429, MYCBP2-AS1, NOL10, ENSG00000251435, ENSG00000218418, RCC1L, ENSG00000270506, CELF1, AL161772.1, PPME1, ENSG00000271443, ZBTB3, KPNA5, ARMH3, KPNA4,
ENSG00000234695, CDC6, ENSG00000214772, MYBPC1, AL137060.3, AC073263.2, AP2B1, GLE1, ZNF789, ANKRD34C-AS1, GTPBP6, LRIG3, ASF1B, SEPTIN10, AP001160.4, ENSG00000281472, EEF1DP1, THYN1, MIX23, HINT1, AC004908.2, RNF19A, ENSG00000272721, AC138956.2, CLK1,
ENSG00000279236, AC125613.1, STK4, AP005271.1, DNAJC7, NPAS3, AC007378.1, STOM, MEGF10, TMC7, LINC01558, RN7SL198P, NSA2, ENSG00000221990, MXD1, EGFR, MCFD2, PLCXD2, ARSB, PIK3R4, UGT1A6, RNU7-171P, ENSG00000215158, PRAME-AS, ENSG00000279809,
FKTN-AS1, TIAM2, VIRMA, PRPSAP2, KRT15, EFNA2, SDC4, OSER1, IGSF10, MIR4483, MAT2A, AP001429.1, TMEM41B, SLC17A7, CRYGS, FOLR3, DCXR, ENSG00000234758, CACNB1, TMED5, PLEKHS1, CCNJ, LINC00051, SERPINE3, RPGRIP1L,
CEP97, FHIP1B, RN7SKP236, AL592071.1, DCTN4, SNORD3J, MIR3661, GGTA2P, NDRG4, LOC124901990, PITRM1, ANKS1A, ARV1, DNAJB14, ADGRF3, SRGN, ENSG00000213087, UFC1, CRYBB1, ENSG00000250455, TNK2, LY6G6F, H2BC17, PLCXD1, EXO5,
EPIC1, DOCK1, LOC124903956, DBIL5P, STPG2, RPS8, LINC00705, UBAP2L, ENSG00000237308, GMNN, ZSWIM4, CYP20A1, SREBF2, SNRPA1-DT, RAI1, ADGRL1-AS1, FBXL19-AS1, DNM2, GUSBP11, NAA80, ZEB2, GPATCH1, CRACDL, GMCL1, ATP6V1E2,
ENSG00000268364, USPL1, LOXL2, ENSG00000272172, LRAT, AC090409.1, GRK6, THOP1, AL162171.1, ARMC6, ENSG00000261017, AHSA2P, TXNDC15, CIRBP, ZNF384, NCOA2, MINDY1, C20orf96, ENSG00000270996, SCG5, CPNE4, GALNT3, RIPPLY1, ZNF687-AS1, AL008635.1,
AC145124.1, TMEM37, LDAF1, ZNF84, CHN2, LINC02930, ENSG00000280403, FOXN4, ZNF518A, SERPINC1, RNU6-143P, ENSG00000260148, GOT2P1, PUS3, ADSL, SDAD1-AS1, DFFA, RHBDD1, RN7SL351P, CELF3, DNTTIP1, TTC36-AS1, RPL26, ENSG00000221879, TGFBR3,
ZNF333, ENSG00000233383, ENGASE, MYO7A, NGFR, OR13H1, PCYT2, CYP4A22, LOC105379109, RNU6-950P, HIF1A, CSRP3, ARHGEF16, PKIG, AL662791.1, B3GNTL1P1, ZNF266, FABP4, AL031665.2, RPS15AP14, ENSG00000271159, FLRT3, GMDS-DT, ENSG00000259201, TMEM184B-AS1,
NFIC, SPACA1, SENP7, AC112236.2, RNA5SP273, IGHMBP2, MRPS24, ZNF480, ENSG00000234784, AC083841.2, DENND2B, TRIM64FP, LOC105376060, C2CD2L, CCNJL, SSC4D, SLC39A14, OSBPL6, ENSG00000253380, GPC2, CEMIP, ENSG00000269533, THEM4, SAP30-DT, NCK1,
CFAP73, ELOF1, KLHL35, LHX1-DT, ENSG00000272562, TTC23, USP48, SMAP1, HNF4A-AS1, TRIM23, HTD2, BPTF, BSDC1, FAM13B, GBX1, CARD6, EMP3, ENSG00000273217, MT-TK, TSPAN15, RNA5SP131, RN7SL827P, ZNF726, ENSG00000279880, ZNF300,
SETDB2, PYROXD1, AP3M2, MIR4290, PPP1R42, ENSG00000215448, SGPP1, ZNF638, INTS14, C1orf167, EFCAB6, AC074044.1, RUBCNL, HDGF, DDI2, NOD1, ART4, ENSG00000226338, TTN, DCK, SYNPO2, ENSG00000258010, ENSG00000278408, ENSG00000267292, SLC25A46,
TIRAP, TTC31, ZNF177, SUCO, ZNF334, LMAN2, INHBA-AS1, IMMT, CA11, ENSG00000253213, SPMIP10, ENSG00000258373, MIR4435-2HG, SNW1, AC134043.2, CLOCK, ENSG00000256646, GABARAPL2, ENSG00000248577, MARCHF7, HCK, ENSG00000279742, AC137579.2, PPFIBP2, RNLS,
PCNX3, USB1, UBN1, AMOTL2, PDGFRA, PXT1, FDX1, PLCH1, IL17B, MGME1, AL008626.1, MFF, SNORD115-48, TSEN2, MAPK10, CTDP1-DT, TNP1, WDR83, AC104036.1, LOC101927164, MCTP1, WWTR1-AS1, NOP35P1, ENSG00000270766, ENSG00000255326,
TAF1C, ENSG00000280303, ENSG00000279140, PPT2-EGFL8, SAP30L-AS1, CLCN5, RPL22, GAMT, NTNG1, MAN1A2, ARID2, PIK3C2B, ENSG00000236292, LINC01635, HEMK1, IFT140, PCDHGA7, RNU6ATAC8P, COPS4, SPTBN4, NFASC, SIPA1, DDX52, DLGAP4, ENSG00000250031,
ZNF529, USP22, ENSG00000219274, YPEL4, ENSG00000258311, GPAT3, MZT2A, TMEM198B, PPP3CB-AS1, RPL4P5, ENSG00000223948, PGP, PIWIL4-AS1, HR, KCNG1, ENSG00000256790, KIAA0753, SLC9A1, PTPRC, IGLV2-11, CLCC1, CCDC40, ENSG00000232799, AC079414.1, MIR3167,
GNB1-DT, LGR4, RRP15, PRDM11, OXCT1, PTBP3, ADAM5, ENSG00000231424, LOC105371062, MSANTD2P1, UAP1, DPPA4, ENSG00000223897, CCDC134, PPP1R7, KLK6, LOXL4, RPS5P2, GLS2, KLHL12, CEP350, MSRB3, NIFKP6, CD99, TTI1,
FZD1, VRK3, ANP32A, ELMO2, ENSG00000264058, FCRL3, ENSG00000248336, GOLGA7B, TM2D2, LEMD1-DT, SLC75A1, BRD3, NAE1, ENSG00000236182, RNU6-364P, CERS4, ARHGAP9, CDC45, FBXO36, ENSG00000225392, CSNK1D, RNU7-195P, LOC100419447, RPS29P14, ENSG00000267905,
ENSG00000281348, PPP1R35, KCNJ2-AS1, MAJIN, SLC25A4, LINC01448, SMAD9, OR4A43P, PRUNE2, ARHGAP22, ACD, LINC02166, CST8, MPHOSPH9, FBXL17, CCDC144A, AL138831.2, TACR2, SDK1, RFC2, RPL35AP30, ENSG00000239917, HDGFL3, UNG, ZNF337-AS1,
MISP3, SPATA6, PHF24, RP9, AP3D1, MAPKAPK5, ENSG00000270702, ZNF544, VLDLR-AS1, ENSG00000212541, ENSG00000280156, ASNS, ENSG00000253912, VPS51, AC106782.5, PITPNM1, SERPINB2, ENSG00000256035, SNORD114-28, LDLR, ENSG00000254388, CYB5R2, ENSG00000182109, CD6, LSM4,
AC022784.3, TMEM182, ENSG00000225870, CFAP221, RAP2C, FAM111A, ENSG00000226970, ENSG00000228485, OAZ2, TLL2, TEAD2, LLGL2, HS6ST3, LINC01133, OPALIN, TLCD4, SIRT6, RNU6-1164P, THEM5, DYNC1I1, AL162258.2, ZC3H8, INPPL1, ERN1, GPX8,
ENSG00000214266, ENSG00000260584, CRTC1, HINT3, AC092813.2, MATN3, ENSG00000217805, SLC1A2-AS2, EEF1D, ENSG00000272853, KBTBD11-AS1, TRIM59, TLE1-DT, ENSG00000137843, ACHE, C16orf46, TMEM106A, DMTN, LINC03235, ENSG00000283431, SLC6A6, RN7SKP145, RN7SL164P, SRRM1, MAP3K11,
ENSG00000266794, HOXC10, ARRDC4, ENSG00000263917, ATF7, FAM86DP, AC004656.1, DNAJB6P4, SUN1, TSC22D2, FLNC, ENSG00000280069, NOL3, HS1BP3, ENSG00000237126, ENSG00000251605, LOC100128906, SRGAP3, GASK1B, ENSG00000269961, VCAN, ARHGAP15, HMGN1P33, LINC02722, LMF2,
HIGD2A, ENSG00000283143, ENSG00000115239, ERVK3-1, SNX5, AC005954.2, PEX10, RNU6-1025P, PCDHGB8P, ASIC1, MIR3913-1, Z82243.1, INTS6, PIWIL4, MED14, CRACR2B, TBC1D13, PGS1, LNC-LBCS, RNU5F-1, CDK9, FRAT2, CUL5, ENSG00000274430, TBL1XR1,
AC010542.5, INPP4A, ENSG00000233684, LANCL2, RNA5SP532, ANKRD42-DT, SGTB, AL158207.2, EGLN1, ENSG00000271576, PAFAH1B1, ENSG00000247199, ZBTB9, LINC00933, APPBP2, AC005920.3, ENSG00000237555, ANKAR, ENSG00000261574, ACTR10, DCUN1D5, RABGEF1, ADAMTS20, MYL3, ENSG00000233509,
ENSG00000213594, RNF216, NFKBIE, AC131159.1, ENSG00000233588, AFF1, SCMH1-DT, PPIB, AC040170.1, EML6, CCDC68, CDR2-DT, FETUB, UQCR11, ENSG00000266373, RBM10, AC024075.3, SCAMP4, OSGIN1, AC005277.1, TP53TG1, ENSG00000252569, MEIOC, ENSG00000215353, LINC00937,
GPRC5A, DMXL2, ENSG00000255726, ENSG00000215096, CIC, FOXP1-AS1, OSBPL9, RPL5, TFCP2, RNU6-491P, ZNF358, AC004854.2, ZNF274, POP5, AC104984.1, LGI2, UBA7, ECD, ARHGEF12, ENSG00000122872, SLC35B1, NR3C2, USP6NL-AS1, HERC4, ENSG00000271543,
RBM26, ADRB3, AP002478.2, RNU6-1085P, PISRT1, MEIS2, PHB2, LINC02199, TRPV6, TBC1D23, DUTP6, UIMC1, AC020659.2, SLITRK5, ASXL1, MIR212, HRK, AL133453.1, LINC00323, ENSG00000277602, HNRNPUL1, HOXB9, ENSG00000258854, YOD1, HARS2,
AL139254.1, IHH, STAP2, AP000821.1, VSTM4, TMEM25, NAA25, SOBP, ENSG00000261647, BCDIN3D, RPS4XP11, LTBP2, RERE, RNF41, IFT20, OVAAL, ARL2BP, ATP6V0A2, PES1, SMPD4, INTS2, ST6GALNAC6, FAR1, CDC42SE1, ATL2,
DHX9, SCUBE2, MIR181A2, CCDC178, FKBP3, ABR, ZBTB43, KCTD5, TP53I11, PDE4D, ENSG00000254893, FRMD5, NCDN, AC015795.1, AL355306.2, KDM2A, KCNAB1, AC006449.2, TARBP1, SF3B4, SMCO4, ENSG00000273341, IFT122, DHX37, SPMIP5,
QRICH1, ENSG00000213025, CENPW, ASMER1, TMCO1, LINC00240, TUBAP1, ENSG00000230593, GLB1L, ERCC4, AP2A2, UBE2Z, PNMT, MCM4, DKKL1, SNORA21B, SNHG19, RNU6-1127P, LINC01278, EMID1, RNA5SP535, SP4, P3H3, TARDBP, BHMT,
CDR2, RNU7-176P, P3H2-AS1, CHRAC1, ENSG00000244283, ENSG00000245750, SRP14P2, VPS13B-DT, ENSG00000251118, ENSG00000283234, CDC37L1, COPA, AC100830.2, KPNA6, NEK6, DBF4, ENSG00000256825, C8orf44, ENSG00000275646, FXR1, PAAF1, ENSG00000261332, ENSG00000239828, MRPL4, POM121C,
ENSG00000279648, HMGA1, SYNGR2, CRYBB2P1, METTL21A, PCDHA2, ZNF747-DT, PAXIP1-DT, SPMIP11, MT1H, SPATA13, SNORA13, TMEM11, ZSCAN5A, MFN2, KIAA2013, MIR4530, P3H1, MT-TF, NUP160, LOC124900540, LSP1P1, KBTBD2, CLDN16, MIR301B,
PGLS, ENSG00000229360, ENSG00000271377, PTX3, NTAN1, YME1L1, SPATA2, EXOSC4, KDM4A, ENSG00000267352, XRCC3, MTIF3, ENSG00000244604, RPL23AP79, RASL11A, ENSG00000244561, AP002340.1, AC068580.1, RNU2-7P, CRNKL1, ARHGEF7-AS2, IGFL2, GRWD1, GLO1, HSD17B1-AS1,
ENSG00000279033, TRBV6-1, RAD9A, ENSG00000231079, ENSG00000228420, TRMT61A, RNA5SP19, DUX4L26, STATH, ENSG00000283332, SUPT5H, RB1CC1, MKS1, FAM9C, SERPINH1, AC010857.1, ENSG00000229436, USP53, PDK2, ZNF252P, LOC105375556, LAMP3, PTAR1, NAV3, HP1BP3,
ADD2, DGCR6L, PDCD7, ENSG00000256407, MAP3K10, SLC16A11, NUCB1, COX14, AC005034.5, RN7SL636P, MIR4288, CTSF, IGSF8, ENSG00000260870, UPRT, MORC3, YJU2, ABCE1, ENSG00000224751, POLH, NAA20, MIR589, CBR4, ENSG00000256030, RAG1,
DUT-AS1, SYNJ1, ENSG00000224666, IL38, FIG4, LINC02908, ZBED3, NRF1, RNF114, TAF4, MKRN3, EGFL7, MDS2, MFSD1, RASA3, RPL24, SCML1, LINC01686, ASZ1, FAM53B, INTS6P1, TNFRSF19, MIR4521, TMCC1, GINS2,
GINM1, ENSG00000213174, RPN2, DCUN1D1, Z98752.4, TLCD3A, LPP, LIPE, ENSG00000164616, ZFR, TPM2, CA2, LINC01404, DHX38, LINC02453, ENSG00000233487, SIPA1L3, RAB30, SP140, ENSG00000231516, TMX2-CTNND1, C1orf52, ATP6V0E2, MIR3142HG, DLX3,
B4GALT6, OXA1L-DT, SNORA70E, CHD2, ENSG00000256951, PRR30, AFG1L, ENSG00000259275, FHIP2B, RNA5S12, RSPO2, DNAJB6P5, CCNQ, LINC01234, KLHL7, TYW1, VPS4B, PALM3, TRRAP, MIR205HG, PEPD, AP1G2, POLL, STARD3, RNU6-877P,
ENSG00000226819, TMEM60, CDH5, ENSG00000253966, STIM2-AS1, RNF6, AC079907.1, ZBED4, CCT7, TBCD, ZBTB5, RNU6-1274P, ZNF180, KIF3B, LINC01115, ENSG00000235280, ANKRD24, ENSG00000258971, HSPBAP1, DNPEP, HSBP1, ORC4, TMEM97, AC106872.5, RGS7,
ZBBX, ZNF10, STMN3, NSRP1, SEC11A, ENSG00000242017, NOL8, SORL1, PLEKHA2, FOXO1B, ARL4A, RHOA, SRI, ENSG00000233021, AC136475.7, TLL1, AL132857.1, AL732292.2, MIR765, ENSG00000223976, CLCN2, NCAPH, IFT52, FTH1, SYT14,
CGGBP1, SCRT1, ENSG00000213735, MYOT, PLEKHB1, MTND4P15, ENSG00000268088, TRBJ2-2, LOC124903931, BCAR4, ELL, ZNF808, CCDC42, ZNF230, PRR23C, CCT5, AC100778.2, FOXP4-AS1, B3GNT5, ENSG00000261732, PPID, ENSG00000204121, AC100830.3, CALR3, WDPCP,
AC008663.3, AL391069.3, ENSG00000258754, WDR93, LOC105371279, LNX2, DNALI1, CCDC92B, FAM187B, ERMARD, YBX1P4, LRFN3, SHD, FBXL15, PTGES2-DT, DEGS1, ERAP2, WDR73, RN7SKP85, BLTP3B-DT, NDNF, AP001437.1, C1orf174, S100A13, ENSG00000280440,
ENSG00000271119, AC011284.1, BRSK1, ENSG00000274874, CRCP, LINC02682, TBC1D31, TRPC1, TRIP4, RAB32, TMEM62, AC006027.1, PDIA2, POLQ, TMEM167B, ENSG00000281112, C9, RNA5SP352, RNA5SP152, ENSG00000249819, LINC01817, ENSG00000274086, ENSG00000271853, DCLRE1B, GRIPAP1,
LINC02733, ENSG00000255642, RMST, AC107021.1, RPL35AP14, TTC28-AS1, CSK, ENSG00000223745, FLVCR1-DT, ATOH8, TMEM209, TUBGCP3, ENSG00000267518, ENSG00000253853, KLHL27, ENSG00000278881, NOXA1, B4GAT1, OR2AE1, FLOT2, MEST, IQCK, ETS1, GATA2, ACTMAP,
TMPOP2, PSMA6P3, GTF3AP2, ENSG00000233133, FXR2, CLCN4, ANKRD55, ENSG00000271727, RNU6-246P, TMEM100, TRMT2B, SSBP1, LINC01947, TBL2, RPRD2, TPRN, ACTL6B, ZNF83, SLC27A5, DNMT1, MOB3B, CCNE2, ERV3-1, WDR24, LOC124900316,
GSTM2, GRK4, NDUFB10P2, ALG1, LINC01703, SEC14L5, TMEM221, ENSG00000232187, DDX10P2, UBE2V1, CAND2, PRKCA, ENSG00000253341, COA5, ENSG00000272916, AZGP1P1, DENND1B, ENSG00000222024, GTF3A, TCAF1, SLC2A1, AL807752.5, ATP6V0A1, GPR161, RASA2,
ZNF285, POLR3D, CFAP298-TCP10L, ENSG00000267559, CITED2, NTRK1, ARPP21-AS1, BBS12, MAPK15, NUDCD3, ENSG00000213126, PRIM2, SDCCAG8, LOC101927702, NUTF2P4, AC107214.2, PLIN1, ENSG00000214881, ENSG00000260265, GHET1, ZNF224, RUSF1-DT, CCKBR, RPS4XP10, PTGER2,
ARHGAP12, MIR124-1HG, GTF3C1, ITK, ELOVL2, ENSG00000271991, NBEAL1, PPP1R8, HSPG2, RNU4-47P, ENSG00000251396, RALBP1, AP001189.4, E2F5, ALKAL2, PCNP, C1QL4, SLCO1A2, MINK1, ECPAS, CDIP1, ENSG00000277324, MAGOH, ENSG00000273299, TMOD1
